Organism: Mus musculus
Source: Gene Ontology annotations
Aspect: biological process
Evidence codes: IBA biological aspect of ancestor; IDA direct assay; IEA electronic annotation; ISO sequence orthology

Genes annotated directly (3):
- Ralgps1 (Ral GEF with PH domain and SH3 binding motif 1): involved in, IBA; IEA; ISO
- Ralgps2 (Ral GEF with PH domain and SH3 binding motif 2): involved in, IBA
- Rgl2 (ral guanine nucleotide dissociation stimulator-like 2): acts upstream of or within, IDA PMID:24069211

GO term: regulation of Ral protein signal transduction
Any process that modulates the frequency, rate or extent of Ral protein signal transduction.
Identifier: GO:0032485
Parent terms: is a regulation of small GTPase mediated signal transduction
Regulates: regulates Ral protein signal transduction
